Organism: Homo sapiens
Source: miEAA, TransmiR Transcription factors precursor

microRNAs (195):
hsa-let-7a-1 hsa-let-7f-1 hsa-mir-10396a hsa-mir-10398 hsa-mir-103a-1 hsa-mir-11401 hsa-mir-1204 hsa-mir-1207 hsa-mir-12119 hsa-mir-12136 hsa-mir-1243 hsa-mir-1245a hsa-mir-1245b hsa-mir-1255a hsa-mir-1255b-2 hsa-mir-1260b hsa-mir-128-1 hsa-mir-1294 hsa-mir-1302-8 hsa-mir-138-2 hsa-mir-141 hsa-mir-144 hsa-mir-151a hsa-mir-1537 hsa-mir-155
hsa-mir-181c hsa-mir-181d hsa-mir-186 hsa-mir-196a-1 hsa-mir-200c hsa-mir-208a hsa-mir-219a-1 hsa-mir-2355 hsa-mir-296 hsa-mir-298 hsa-mir-29b-2 hsa-mir-29c hsa-mir-30c-1 hsa-mir-30e hsa-mir-3122 hsa-mir-3124 hsa-mir-3128 hsa-mir-3150a hsa-mir-3155a hsa-mir-3159 hsa-mir-3174 hsa-mir-3176 hsa-mir-3178 hsa-mir-3193 hsa-mir-3198-1
hsa-mir-3198-2 hsa-mir-330 hsa-mir-3529 hsa-mir-3610 hsa-mir-3613 hsa-mir-3614 hsa-mir-3648-2 hsa-mir-3651 hsa-mir-3652 hsa-mir-3660 hsa-mir-3662 hsa-mir-3675 hsa-mir-3681 hsa-mir-3926-1 hsa-mir-3926-2 hsa-mir-3941 hsa-mir-3945 hsa-mir-3975 hsa-mir-422a hsa-mir-423 hsa-mir-4256 hsa-mir-4260 hsa-mir-4265 hsa-mir-4269 hsa-mir-4270
hsa-mir-4278 hsa-mir-4280 hsa-mir-4295 hsa-mir-4308 hsa-mir-4310 hsa-mir-4322 hsa-mir-4324 hsa-mir-4329 hsa-mir-4425 hsa-mir-4434 hsa-mir-4435-1 hsa-mir-4435-2 hsa-mir-4449 hsa-mir-4452 hsa-mir-4453 hsa-mir-4457 hsa-mir-4471 hsa-mir-4477b hsa-mir-4479 hsa-mir-4485 hsa-mir-4493 hsa-mir-4499 hsa-mir-4505 hsa-mir-4506 hsa-mir-4507
hsa-mir-4511 hsa-mir-4515 hsa-mir-4518 hsa-mir-451a hsa-mir-4522 hsa-mir-4530 hsa-mir-4537 hsa-mir-4538 hsa-mir-4539 hsa-mir-4632 hsa-mir-4645 hsa-mir-4655 hsa-mir-4659a hsa-mir-4659b hsa-mir-4673 hsa-mir-4674 hsa-mir-4678 hsa-mir-4697 hsa-mir-4703 hsa-mir-4708 hsa-mir-4715 hsa-mir-4732 hsa-mir-4736 hsa-mir-4749 hsa-mir-4751
hsa-mir-4799 hsa-mir-4801 hsa-mir-4803 hsa-mir-4804 hsa-mir-483 hsa-mir-492 hsa-mir-5004 hsa-mir-5087 hsa-mir-5093 hsa-mir-5094 hsa-mir-5190 hsa-mir-5191 hsa-mir-5194 hsa-mir-548a-2 hsa-mir-548ac hsa-mir-548h-2 hsa-mir-548l hsa-mir-548q hsa-mir-548s hsa-mir-550a-1 hsa-mir-550b-1 hsa-mir-5587 hsa-mir-5684 hsa-mir-5687 hsa-mir-5696
hsa-mir-5700 hsa-mir-603 hsa-mir-6070 hsa-mir-6073 hsa-mir-6076 hsa-mir-6083 hsa-mir-612 hsa-mir-613 hsa-mir-616 hsa-mir-619 hsa-mir-629 hsa-mir-635 hsa-mir-6499 hsa-mir-6508 hsa-mir-6509 hsa-mir-661 hsa-mir-6722 hsa-mir-6728 hsa-mir-6731 hsa-mir-6752 hsa-mir-6758 hsa-mir-6766 hsa-mir-6769b hsa-mir-6771 hsa-mir-6822
hsa-mir-6832 hsa-mir-6843 hsa-mir-6860 hsa-mir-6872 hsa-mir-6876 hsa-mir-6888 hsa-mir-6889 hsa-mir-6891 hsa-mir-6894 hsa-mir-6895 hsa-mir-7152 hsa-mir-766 hsa-mir-7846 hsa-mir-7847 hsa-mir-8072 hsa-mir-8074 hsa-mir-8079 hsa-mir-8082 hsa-mir-920 hsa-mir-9902-2

microRNA set: BATF
